Organism: Homo sapiens
Source: Enrichr library GeDiPNet 2023
Set type: genes associated with a disease
Resource: http://gedipnet.bicnirrh.res.in/

Genes (25):
- ATXN7 (ataxin 7)
- BTBD9 (BTB domain containing 9)
- CASC16 (cancer susceptibility 16)
- CCDC148 (coiled-coil domain containing 148)
- DNAJC6 (DnaJ heat shock protein family (Hsp40) member C6)
- FTL (ferritin light chain)
- HTRA2 (HtrA serine peptidase 2)
- LINC01478 (long independently transcribed non-coding RNA 1478)
- LINC02086 (long independently transcribed non-coding RNA 2086)
- LINC02520 (long independently transcribed non-coding RNA 2520)
- LRRK2 (leucine rich repeat kinase 2)
- MAP2K5 (mitogen-activated protein kinase kinase 5)
- MEIS1 (Meis homeobox 1)
- MFN2 (mitofusin 2)
- MYT1 (myelin transcription factor 1)
- PARK7 (Parkinsonism associated deglycase)
- PINK1 (PTEN induced kinase 1)
- PODXL (podocalyxin like)
- POMC (proopiomelanocortin)
- PRKN (parkin RBR E3 ubiquitin protein ligase)
- PTPRD (protein tyrosine phosphatase receptor type D)
- SNCA (synuclein alpha)
- TF (transferrin)
- UCHL1 (ubiquitin C-terminal hydrolase L1)
- VPS13C (vacuolar protein sorting 13 homolog C)

Gene set: Restless Legs Syndrome
